anterior segment dysgenesis 6
Drosophila melanogaster, Alliance of Genome Resources disease annotations

An anterior segment dysgenesis that has material basis in compound heterozygous mutation in the CYP1B1 gene on chromosome 2p22.

Identifier: DOID:0080611
Synonyms: anterior segment dysgenesis 6, multiple subtypes; ASGD6
Parent terms: is a anterior segment dysgenesis
Evidence codes: IEA electronic annotation

Associated genes (2):
- spo (spook): implicated via orthology, IEA based on CYP1B1 (Hsa)
- spok (spookier): implicated via orthology, IEA based on CYP1B1 (Hsa)
